Organism: Homo sapiens
Source: Enrichr library lncHUB lncRNA Co-Expression
Set type: genes whose expression correlates most with the named gene across public RNA-seq samples
Resource: https://amp.pharm.mssm.edu/lnchub/

Genes (100):
- ANKRD65 (ankyrin repeat domain 65)
- BCAT2 (branched chain amino acid transaminase 2)
- HCAR3 (hydroxycarboxylic acid receptor 3)
- PSG7 (pregnancy specific beta-1-glycoprotein 7)
- TEAD3 (TEA domain transcription factor 3)
- GNA15 (G protein subunit alpha 15)
- NET1 (neuroepithelial cell transforming 1)
- OR5P3 (olfactory receptor family 5 subfamily P member 3)
- PHLDB3 (pleckstrin homology like domain family B member 3)
- UNC13C (unc-13 homolog C)
- KLHDC7B (kelch domain containing 7B)
- SDC1 (syndecan 1)
- S1PR5 (sphingosine-1-phosphate receptor 5)
- MPZL2 (myelin protein zero like 2)
- UPK1B (uroplakin 1B)
- FXYD3 (FXYD domain containing ion transport regulator 3)
- NIPAL1 (NIPA like domain containing 1)
- PTGES (prostaglandin E synthase)
- ADAM10 (ADAM metallopeptidase domain 10)
- GDPD3 (glycerophosphodiester phosphodiesterase domain containing 3)
- S100A11 (S100 calcium binding protein A11)
- CAPNS2 (calpain small subunit 2)
- ESRP2 (epithelial splicing regulatory protein 2)
- MICALL1 (MICAL like 1)
- NIPAL4 (NIPA like domain containing 4)
- TACSTD2 (tumor associated calcium signal transducer 2)
- ZNF117 (zinc finger protein 117)
- SH2D3A (SH2 domain containing 3A)
- ACER2 (alkaline ceramidase 2)
- F11R (F11 receptor)
- SLC1A6 (solute carrier family 1 member 6)
- NTF4 (neurotrophin 4)
- UPK2 (uroplakin 2)
- RHOV (ras homolog family member V)
- GPR87 (G protein-coupled receptor 87)
- BLCAP (BLCAP apoptosis inducing factor)
- SNCG (synuclein gamma)
- BMP3 (bone morphogenetic protein 3)
- VGLL1 (vestigial like family member 1)
- DLK2 (delta like non-canonical Notch ligand 2)
- TNFRSF21 (TNF receptor superfamily member 21)
- GJB4 (gap junction protein beta 4)
- TRIM29 (tripartite motif containing 29)
- SYTL1 (synaptotagmin like 1)
- KRT17 (keratin 17)
- MEAK7 (MTOR associated protein MEAK7)
- WNT7B (Wnt family member 7B)
- KRT23 (keratin 23)
- TINAGL1 (tubulointerstitial nephritis antigen like 1)
- KLC3 (kinesin light chain 3)
- TMEM184A (transmembrane protein 184A)
- LRP11 (LDL receptor related protein 11)
- TMEM40 (transmembrane protein 40)
- OR10A3 (olfactory receptor family 10 subfamily A member 3)
- TCAF2 (TRPM8 channel associated factor 2)
- IER5 (immediate early response 5)
- NECTIN4 (nectin cell adhesion molecule 4)
- PSG6 (pregnancy specific beta-1-glycoprotein 6)
- GRHL3 (grainyhead like transcription factor 3)
- PROM2 (prominin 2)
- PIM1 (Pim-1 proto-oncogene, serine/threonine kinase)
- GJB7 (gap junction protein beta 7)
- UPK1A (uroplakin 1A)
- CDH26 (cadherin 26)
- FAM110A (family with sequence similarity 110 member A)
- EPN3 (epsin 3)
- SNX31 (sorting nexin 31)
- PADI3 (peptidyl arginine deiminase 3)
- IL1A (interleukin 1 alpha)
- CNOT12 (CCR4-NOT transcription complex subunit 12)
- CLMB (calcimembrin)
- GRHL1 (grainyhead like transcription factor 1)
- ADIRF (adipogenesis regulatory factor)
- PLA2G2F (phospholipase A2 group IIF)
- ADGRF4 (adhesion G protein-coupled receptor F4)
- RHBDL2 (rhomboid like 2)
- PEDS1 (plasmanylethanolamine desaturase 1)
- ADAD2 (adenosine deaminase domain containing 2)
- KRT7 (keratin 7)
- RABGAP1L (RAB GTPase activating protein 1 like)
- TINCR (TINCR ubiquitin domain containing)
- CROT (carnitine O-octanoyltransferase)
- SSH3 (slingshot protein phosphatase 3)
- NECTIN1 (nectin cell adhesion molecule 1)
- KCTD11 (potassium channel tetramerization domain containing 11)
- IRF6 (interferon regulatory factor 6)
- GRHL2 (grainyhead like transcription factor 2)
- ANXA8L1 (annexin A8 like 1)
- ZNF813 (zinc finger protein 813)
- HCAR2 (hydroxycarboxylic acid receptor 2)
- GALNT1 (polypeptide N-acetylgalactosaminyltransferase 1)
- ARHGAP23 (Rho GTPase activating protein 23)
- USP31 (ubiquitin specific peptidase 31)
- SPINT1 (serine peptidase inhibitor, Kunitz type 1)
- PEX13 (peroxisomal biogenesis factor 13)
- ANXA8 (annexin A8)
- CRYBG2 (crystallin beta-gamma domain containing 2)
- SLC49A4 (solute carrier family 49 member 4)
- TCAF2C (TRPM8 channel associated factor 2C)
- PPP1R13L (protein phosphatase 1 regulatory subunit 13 like)

Set: LINC02518
